Organism: Caenorhabditis elegans
Source: WormEnrichr library Coexpression Predicted GO Biological Process 2018
Set type: genes predicted for the term from their co-expression with genes already linked to it

Genes (200):
cept-2, vars-1, smc-4, csr-1, K12D12.5, cra-1, top-3B, lars-1, gcn-2, msh-2, vbh-1, par-4, tat-3, nprt-1, catp-6, lpd-3, qns-1, coh-4, cgh-1, atm-1, cin-4, R06F6.8, tbc-9, mrp-4, acly-2,
plk-2, npp-6, fbf-2, gex-3, nos-1, npp-14, vps-13D, gla-3, scc-3, lin-41, spd-5, htp-3, glp-1, ego-1, ppw-1, hecd-1, ttc-7, hrde-1, mre-11, F44E7.4, vps-11, nsun-2, him-6, spd-1, mel-28,
ppfr-4, rpn-1, zyg-9, dhc-1, hsp-90, M04F3.5, uba-1, cyp-31A2, Y54E2A.4, gmps-1, cars-1, chc-1, rme-2, trr-1, npp-10, farl-11, iars-1, alkb-8, rrf-3, puf-8, zwl-1, msh-6, ubr-1, sart-3, F25G6.9,
pole-1, dagl-2, ints-2, tars-1, apc-17, npp-9, mut-7, xpf-1, elli-1, F52C6.3, clk-2, ears-1, npp-3, mlst-8, parg-1, cogc-1, ima-2, polq-1, fln-1, ntl-2.2, sdha-2, tim-1, iars-2, depd-5, wee-1.3,
npp-15, hcp-1, R05D3.12, sec-16A.1, ect-2, nos-3, pms-2, aspm-1, sec-31, elpc-1, vps-18, hsp-1, cdc-48.1, gop-1, prde-1, rme-8, tbcd-1, Y54E10A.11, znfx-1, rga-3, cdc-48.2, sqv-5, npp-7, scc-2, tpp-2,
hcp-2, gld-4, msh-5, pold-1, sep-1, mars-1, xpc-1, him-1, ife-3, T05H10.1, let-711, sqv-6, mut-14, F26F2.7, disl-2, pifk-1A, prg-1, pad-1, smgl-1, ced-3, psme-4, npp-21, cyp-31A3, met-2, efa-6,
klp-19, Y57A10A.31, smgl-2, rod-1, cul-3, gld-1, cyld-1, C01F1.6, nmy-2, nfx-1, aak-1, toe-1, vps-54, cmtr-1, apc-1, zyg-8, ocrl-1, ama-1, uba-2, kca-1, marc-6, mrp-7, wrn-1, dna-2, atl-1,
ani-2, glh-2, skih-2, rpn-2, rtel-1, eel-1, pigk-1, rnp-8, ints-1, phka-1, wago-4, luc-7L3, taf-6.2, xpd-1, dis-3, egl-45, lin-13, vha-7, imb-3, dog-1, gpa-16, kars-1, rde-1, cand-1, vps-35

Gene set: posttranscriptional regulation of gene expression (GO:0010608)
